GZF1 (GDNF inducible zinc finger protein 1)
Homo sapiens, ChEA3 tissue library, breast

Content: genes co-expressed with the factor in samples of this tissue

Co-expressed genes (300):
XRN2, CRNKL1, OTUD6B, KAT14, PRELID3B, SOCS4, TBK1, COIL, NOL11, NBN, PPAT, RPE, E2F6, ZFP1, ZBTB6, DCAF13, TAF7, EIF2S1, SMG8, ASB7, NRAS, CDC23, PSMD12, POLR3F, SETD3,
MIER3, RNF139, PPP1R15B, CCNT1, IDE, FAF2, CAND1, RBM27, RAD23B, TLK2, FTSJ3, AGGF1, OSGIN2, MTFR1, RTF2, VBP1, ZBTB33, RRN3, PET117, SIKE1, CCDC47, NANP, SUPT16H, GNA13, DHX40,
ALKBH1, TMX1, BAG5, SMIM15, CLTC, TDG, ZNF572, MBLAC2, SPOPL, HSPA9, SEC23B, CSTF1, SCAMP1, PPP4R2, RBM45, RBAK, AP4E1, SNX4, C3orf38, POLE3, LARP4, GSKIP, RNF6, ZBTB2, UTP14A,
XRCC5, EIF3E, HMGN1, USP32, HLTF, C6orf120, PRMT6, GEMIN5, BCAS2, TAF11, RPS6KB1, ATF1, GTF3C4, GOLGA5, UTP18, ZNF287, EIF5, ZNF627, DHX9, TOP2B, BOD1, MAPK6, AZIN1, SNX5, NCBP1,
ZDHHC20, TYW2, DPY19L4, SKA2, ATPSCKMT, TRIM37, ZNF322, PSMC2, RAD54B, ARMC1, ORC5, PUS7, NUDCD1, MB21D2, DDX20, THUMPD3, RNGTT, DBF4, INTS2, RINT1, LYSMD3, HNRNPH2, FAM199X, TCFL5, APPBP2,
ATP6V1C1, CHUK, PSMD6, EPB41L5, FAM91A1, ASNSD1, MAIP1, DNAAF2, RBM12, KANSL2, DPM1, AAGAB, GNPNAT1, RAB5A, RMDN1, ZNF12, RAD17, XPOT, TRMT5, DDX6, MAP10, CSDE1, ZSCAN32, UBE4A, PPP6R3,
SFXN1, SLC25A15, NEDD1, THOC7, EAF1, GTF2A1, SRSF1, ARL8B, SLC25A24, LMNB1, WDR43, ENOPH1, MRM2, NUDT12, CUL2, TRMT10A, CPNE3, TRUB1, SAE1, PSMA4, MATR3, RPL30, TOPBP1, DARS2, PSPC1,
PARG, PLEKHF2, HEATR6, LRPPRC, MED13, SP3, PSMD7, LMBR1, AP1AR, ANKRD18EP, SUCO, TADA1, CHCHD4, BRMS1L, ATP2B1, LYSET, AURKA, CPSF3, RAB22A, MGME1, CAMSAP1, ZNF217, CHMP2B, VIRMA, ARPP19,
PDIK1L, NELFCD, XPO1, CSE1L, MRPL19, HSPA14, GON7, RAB39B, ISOC1, DCLRE1B, GID8, CEP15, PRKAR1A, HENMT1, ARMCX5, SUMO3, TASP1, FASTKD3, PAPOLA, PPP1R3D, CDYL, ZNF845, RPRD1A, FAM217B, MSL3B,
VANGL1, TMED8, ARL5B, ZNF410, TRMO, BRIP1, VCPKMT, GPHRB, ACBD5, NMD3, NIF3L1, COMMD10, PDCD2, FBXW11, HNRNPF, RAE1, STT3B, CTCF, HECTD1, MNAT1, TACO1, MRPL50, MRGBP, ATXN7L3B, CBX1,
ZBTB26, TOP1, ZNF510, POC5, MMADHC, SELENOI, BTF3L4P2, STAG1, SRP54, PRIM1, ZUP1, ZBED8, GFM2, VTI1B, LDAH, C8orf76, SCYL2, RC3H2, SET, ALG10, RBM12B, CDYL2, NKRF, ZKSCAN2, VAPB,
DMRTA1, DDX50, DCP2, FANCI, STX6, BZW2, YWHAZ, R3HCC1L, WDHD1, MKRN2, UBL3, ETF1, CCNJ, ADNP2, NUFIP1, PPM1D, NCOA3, MOAP1, CANX, RAN, DNA2, HIPK1, RRM2B, BZW1, ATMIN
